Gene set: Doxazosin
Species: Homo sapiens
Database: Harmonizome dataset DrugBank Drug Targets
Description: A member of the class of quinazolines that is quinazoline substituted by an amino group at position 4, methoxy groups at positions 6 and 7 and a piperazin-1-yl group at position 2 which in turn is substituted by a 2,3-dihydro-1,4-benzodioxin-2-ylcarbonyl group at position 4. An antihypertensive agent, it is used in the treatment of high blood pressure. (Chemical Entities of Biological Interest Ontology, CHEBI_4708)
Link: http://www.drugbank.ca/drugs/DB00590
Set type: drug
Association: protein-drug associations by manual literature curation
Measurement: association by literature curation

Genes (10):
- ABCB1 (ATP binding cassette subfamily B member 1)
- ADRA1A (adrenoceptor alpha 1A)
- ADRA1B (adrenoceptor alpha 1B)
- ADRA1D (adrenoceptor alpha 1D)
- CYP2C19 (cytochrome P450 family 2 subfamily C member 19)
- CYP2D6 (cytochrome P450 family 2 subfamily D member 6 (gene/pseudogene))
- KCNH2 (potassium voltage-gated channel subfamily H member 2)
- KCNH6 (potassium voltage-gated channel subfamily H member 6)
- KCNH7 (potassium voltage-gated channel subfamily H member 7)
- ORM1 (orosomucoid 1)
